TG(24:0/18:3(9Z,12Z,15Z)/18:1(9Z))
Homo sapiens, Harmonizome dataset HMDB Metabolites of Enzymes

Link: http://www.hmdb.ca/metabolites/HMDB47561
Set type: metabolite
Association: protein-metabolite associations by manual literature curation
Measurement: association by literature curation

Genes (34):
- MGLL (monoglyceride lipase)
- CD36 (CD36 molecule (CD36 blood group))
- PNPLA3 (patatin like domain 3, 1-acylglycerol-3-phosphate O-acyltransferase)
- MOGAT2 (monoacylglycerol O-acyltransferase 2)
- PNLIPRP2 (pancreatic lipase related protein 2 (gene/pseudogene))
- APOE (apolipoprotein E)
- CPT1A (carnitine palmitoyltransferase 1A)
- APOA1 (apolipoprotein A1)
- APOA5 (apolipoprotein A5)
- APOA4 (apolipoprotein A4)
- DGAT1 (diacylglycerol O-acyltransferase 1)
- DGAT2 (diacylglycerol O-acyltransferase 2)
- CES1 (carboxylesterase 1)
- APOB (apolipoprotein B)
- MOGAT3 (monoacylglycerol O-acyltransferase 3)
- PNPLA4 (patatin like domain 4, phospholipase and triacylglycerol lipase)
- LIPG (lipase G, endothelial type)
- CEL (carboxyl ester lipase)
- LIPA (lipase A, lysosomal acid type)
- P4HB (prolyl 4-hydroxylase subunit beta)
- LIPE (lipase E, hormone sensitive type)
- CPT2 (carnitine palmitoyltransferase 2)
- SLC27A1 (solute carrier family 27 member 1)
- LPL (lipoprotein lipase)
- LIPC (lipase C, hepatic type)
- LIPF (lipase F, gastric type)
- APOC3 (apolipoprotein C3)
- MOGAT1 (monoacylglycerol O-acyltransferase 1)
- PNLIPRP1 (pancreatic lipase related protein 1)
- PNLIP (pancreatic lipase)
- PLB1 (phospholipase B1)
- CETP (cholesteryl ester transfer protein)
- MTTP (microsomal triglyceride transfer protein)
- CPT1B (carnitine palmitoyltransferase 1B)
